Organism: Rattus norvegicus
Source: Gene Ontology annotations
Aspect: biological process
Evidence codes: IBA biological aspect of ancestor; IEA electronic annotation; ISO sequence orthology; ISS sequence or structural similarity

Genes annotated directly (3):
- Cog7 (component of oligomeric golgi complex 7): involved in, IBA
- Golph3 (golgi phosphoprotein 3): involved in, ISS; ISO
- Sorl1 (sortilin related receptor 1): involved in, IBA; IEA; ISO

GO term: protein retention in Golgi apparatus
The retention of proteins within the Golgi apparatus. Golgi-localized carbohydrate-modifying enzymes have a short N-terminal domain that faces the cytosol, a single transmembrane alpha helix, and a large C-terminal domain that faces the Golgi lumen and that contains the catalytic site. How the membrane-spanning alpha helix in a Golgi enzyme causes its localization and prevents its movement to the plasma membrane is not known.
Identifier: GO:0045053
Synonyms: protein-Golgi retention; retention of protein in Golgi
Parent terms: is a maintenance of protein location in cell; part of protein localization to Golgi apparatus
